RPL10A
Homo sapiens, Enrichr library huMAP

Set type: proteins that physically interact with the named protein or belong to its complex
Resource: http://proteincomplexes.org/

Genes (46):
ATP5F1C, EBNA1BP2, FAU, G3BP1, HNRNPC, HNRNPU, HSP90AB1, NAP1L1, PES1, RIOX2, RPF2, RPL10, RPL11, RPL13, RPL14, RPL21, RPL22, RPL26, RPL26L1, RPL27, RPL27A, RPL3, RPL30, RPL34, RPL37,
RPL6, RPL7, RPLP2, RPS15, RPS15A, RPS20, RPS25, RPS27, RPS27A, RPS3, RPS3A, RPS4X, RPS5, RPS7, RPS8, RPS9, SLC25A6, SND1, TSR1, TUFM, YBX1
